Fibroblast:Lung
Homo sapiens, Enrichr library CellMarker Augmented 2021

Set type: marker genes of a cell type
Resource: http://biocc.hrbmu.edu.cn/CellMarker/

Genes (9):
ACTA2 ADGRE5 CD36 DES PDGFRA PDGFRB PTPN13 THY1 VIM
